Organism: Homo sapiens
Source: HGNC gene groups

Members (1):
- ARC (activity regulated cytoskeleton associated protein)

Gene group: Retrotransposon Gag derived ARC
Evolutionary analysis indicates that ARC is derived from a vertebrate lineage of Ty3/gypsy retrotransposons, which are also ancestors to retroviruses. These findings suggest that Gag retroelements have been repurposed during evolution to mediate intercellular communication in the nervous system. References: PMID:16979784, PMID:29328916.
Identifier: HGNC group 3464
Parent terms: subgroup of Gag like LTR retrotransposon derived genes
